Organism: Staphylococcus aureus USA300
Source: iModulonDB, dataset staph_precise165
Method: independent component analysis of an RNA expression compendium
Expression variance explained: 0.20%

Member genes:
- USA300HOU_RS13320: addiction module protein [Function unknown]
- USA300HOU_RS13325: prevent-host-death protein [Cell cycle control, cell division, chromosome partitioning]

iModulon: TA system iModulon
Function: Stress Response
Category: regulatory
